Organism: Homo sapiens
Source: Probes & Drugs

Targets (12):
- AR (androgen receptor): biochemical pActivity 5.14; cellular pActivity 5.14
- CYP1A2 (cytochrome P450 family 1 subfamily A member 2): biochemical pActivity 4.8
- CYP2C19 (cytochrome P450 family 2 subfamily C member 19): biochemical pActivity 4.75
- CYP2C9 (cytochrome P450 family 2 subfamily C member 9): biochemical pActivity 4.9
- CYP3A4 (cytochrome P450 family 3 subfamily A member 4): biochemical pActivity 5.4
- HTT (huntingtin): biochemical pActivity 5.15
- LEF: biochemical pActivity 5.3
- MAPK1 (mitogen-activated protein kinase 1): biochemical pActivity 4.6
- MAPT (microtubule associated protein tau): biochemical pActivity 4.7
- RORC (RAR related orphan receptor C): biochemical pActivity 4.75
- STAT3 (signal transducer and activator of transcription 3): cellular pActivity 5.34
- TSHR (thyroid stimulating hormone receptor): biochemical pActivity 4.6

Compound: WAY-644926
